# KMRC-20

Organism: Homo sapiens
Source: Harmonizome dataset COSMIC Cell Line Gene Mutation Profiles
Set type: cell line
Association: gene-cell line associations by mutation of gene in cell line
Measurement: gene mutation by data aggregation

cell line derived from kidney (Cancer Cell Line Encyclopedia)

Genes (419):
ABAT, ABCA13, ACACB, ACTN4, ADAM17, ADAMTS19, ADAMTS4, ADCY1, ADCY9, ADGRA1, ADGRB2, ADGRV1, AFM, AFP, AGXT2, AHNAK2, AIFM2, AJAP1, AKR1E2, ALG8, ALMS1, ALPI, AMBN, ANAPC16, ANK1,
ANKRD30A, ANKRD35, ANKRD36, ANKRD53, ANO7, ANOS1, AP3B2, APP, ARHGAP25, ARHGAP28, ARHGAP30, ARHGEF9, ARID1B, ARL5A, ASPSCR1, ATG16L1, ATM, ATP11C, ATP13A3, ATP2A2, ATP6V0B, ATRX, B3GNT9, BAG1, BAP1,
BCKDHA, BDH2, BEST1, CA4, CAMK1, CARD6, CC2D2B, CD109, CD74, CDH22, CDHR3, CDHR5, CDK5RAP1, CDSN, CELSR2, CEP72, CGNL1, CH25H, CHMP2A, CHST8, CHTOP, CLCN2, CLSTN3, CNOT9, CNTRL,
COG5, COL18A1, COL4A5, COL6A2, CPEB4, CROCC, CSMD3, CSNK1A1L, CTCFL, CTNS, CUBN, CUL4B, CUL7, CYB5R3, CYP17A1, CYP2C9, CYTH4, DCHS1, DDR1, DDX47, DDX49, DENND4A, DGKG, DIAPH1, DIP2A,
DIS3L, DLL1, DMPK, DNAH1, DNAH14, DNAH17, DNAH3, DOCK11, DOCK8, DPM1, DPP3, DSEL, DYNC2H1, DYTN, ECSIT, EEF2K, EIF4G3, ELOA3P, EME2, ENTREP3, EP300, EPB41L3, EPDR1, EPX, ERI2,
ERLEC1, ESM1, FAM111A, FAM47B, FAT1, FCRL2, FLG, FNDC1, FOLH1, FREM3, FRMD4B, FRMD5, FSTL5, GAA, GALNT10, GFM1, GIGYF2, GJB2, GJB4, GLB1L2, GLIS2, GOT1L1, GPR158, GPR174, GRIN2C,
GRM6, GRM8, GUCY1A1, HADHB, HAO2, HAUS3, HBS1L, HELZ, HEPACAM2, HEPH, HIF1A, HK1, HOXB3, HPS4, HRCT1, HTR1D, HYDIN, IDE, IFIH1, IFT81, IGSF9B, ISY1, ITGAE, KCNAB1, KDM3A,
KEL, KIAA1549, KL, KMT2E, KRT25, KRT35, KRT6A, KRTAP4-7, KSR2, LAMA1, LAMA2, LCA5, LCE3E, LILRA1, LRFN4, LRP1B, LRP4, LRP5, LTN1, MAGI2, MAN2A2, MAP9, MAPK12, MARCHF7, MAST1,
MAST3, MAST4, MBD4, MCM5, MCTP2, MED12L, MGA, MGP, MIB2, MICAL1, MKI67, MLC1, MRPS24, MS4A4A, MTG2, MTOR, MUC12, MUC16, MUC2, MXD1, MYBPC2, MYH15, MYH7B, MYO1B, NAA50,
NAGK, NBPF10, NCOA1, NCOA7, NEFL, NISCH, NOBOX, NOP14, NOS3, NPNT, NPPA, NPY2R, NRG2, NSDHL, NSUN7, NUDCD1, NUP188, OGT, OLIG3, OR2T2, OR6K3, OR8K1, OSGIN1, OTOA, OTOP3,
P2RY6, PALB2, PAPPA2, PAQR5, PAX9, PBRM1, PCDH12, PCDHB18P, PCDHGA7, PCK1, PCYT2, PDE3A, PEAR1, PELI1, PGAP1, PHC1, PI4KA, PKD1, PLD5, PLEKHA8, POM121, POTEH, PPFIA2, PPP1R13L, PPP1R15B,
PRB1, PRDM13, PRF1, PRSS58, PSMF1, PTPN4, PTPRK, PUM3, RABGAP1L, RABGEF1, RAD18, RASL11B, RBM12, RBMS1, RBMXL3, RECQL5, RFWD3, RGPD3, RHEB, RICTOR, RIPOR2, RNF17, RPL22L1, RSL1D1, RTL3,
RUBCN, SASH1, SBNO2, SCAMP3, SEC23IP, SEPTIN10, SERPINA12, SETX, SHANK1, SHISA9, SIPA1L2, SLC25A38, SLC26A9, SLC2A10, SLC35A2, SLC38A10, SLC39A10, SLC45A1, SLCO6A1, SMC3, SMCHD1, SMIM3, SMPD2, SNED1, SNRNP70,
SNW1, SNX13, SOS1, SP6, SPACA7, SPAG6, SPATA18, STK11IP, STK38, SULT2B1, SVIL, SYMPK, SYNJ2, SYT14, SYTL4, TAB3, TAF15, TAS1R2, TBC1D10A, TBCC, TBL2, TBX21, TBX22, TBX5, TECR,
TET1, TGFB1, TIMCC, TLL1, TM4SF5, TM6SF2, TM9SF3, TMCC3, TMEM17, TMPRSS5, TNIP2, TOGARAM2, TP53, TRAPPC12, TRIM10, TRIM16, TRIM74, TRIOBP, TRPC7, TRPM7, TST, TTC28, TTLL10, TTN, TULP3,
UBAC2, UBE3B, UNC13B, UNC79, UNK, UPF3A, USP24, USP28, USP9X, VGLL2, VHL, VPS13B, VPS13C, WASF3, WDFY3, WDR44, WDR75, WFS1, WNT7B, XKR5, YARS1, ZBTB20, ZFHX3, ZMAT1, ZMAT3,
ZNF112, ZNF234, ZNF260, ZNF266, ZNF3, ZNF404, ZNF408, ZNF432, ZNF438, ZNF582, ZNF611, ZNF613, ZNF628, ZNF778, ZNF804A, ZNF99, ZSCAN5DP, ZSWIM5, ZSWIM6
